microRNA set: lung lobe morphogenesis (GO:0060463)
Species: Rattus norvegicus
Database: miEAA, GO Annotations indirect mature

microRNAs (3):
rno-miR-206-3p rno-miR-1-3p rno-miR-320-3p
